# GO0009617 response to bacterium

Organism: Homo sapiens
Source: miEAA, miRWalk GO mature

microRNAs (26):
hsa-miR-92a-3p, hsa-miR-124-3p, hsa-let-7b-5p, hsa-miR-24-3p, hsa-miR-146a-5p, hsa-miR-155-5p, hsa-miR-335-5p, hsa-miR-505-3p, hsa-miR-1-3p, hsa-miR-16-5p, hsa-miR-29c-3p, hsa-miR-145-5p, hsa-miR-26b-5p, hsa-miR-21-5p, hsa-miR-203a-3p, hsa-let-7a-5p, hsa-miR-455-3p, hsa-miR-210-3p, hsa-miR-9-5p, hsa-miR-153-3p, hsa-miR-146b-5p, hsa-miR-26a-5p, hsa-miR-15a-5p, hsa-miR-217-5p, hsa-miR-17-5p,
hsa-miR-29a-3p
